Organism: Homo sapiens
Source: KEA3, mentha library
Content: binding partners from mentha

Interacting proteins (13):
PRKD2, BCL6, SKA2, POLL, PKM, NUDT3, IKBKG, RAE1, CHM, MYH3, TAF1, VAMP2, DLAT

Kinase: PRKD3 (protein kinase D3)
